Organism: Drosophila melanogaster
Source: Alliance of Genome Resources disease annotations
Evidence codes: IEA electronic annotation

Associated genes (17):
- CycG (Cyclin G): marker via orthology, IEA based on CCNG2 (Hsa)
- Cyp12a4 (Cytochrome P450 12a4): implicated via orthology, IEA based on CYP24A1 (Hsa)
- Cyp12a5 (Cytochrome P450 12a5): implicated via orthology, IEA based on CYP24A1 (Hsa)
- Cyp12b2 (Cytochrome P450 12b2): implicated via orthology, IEA based on CYP24A1 (Hsa)
- Cyp12c1 (Cytochrome P450 12c1): implicated via orthology, IEA based on CYP24A1 (Hsa)
- Cyp12d1-d (Cytochrome P450 12d1 distal): implicated via orthology, IEA based on CYP24A1 (Hsa)
- Cyp12d1-p (Cytochrome P450 12d1 proximal): implicated via orthology, IEA based on CYP24A1 (Hsa)
- Cyp12e1 (Cytochrome P450 12e1): implicated via orthology, IEA based on CYP24A1 (Hsa)
- Cyp301a1 (Cytochrome P450 301a1): implicated via orthology, IEA based on CYP24A1 (Hsa)
- Cyp49a1 (Cytochrome P450 49a1): implicated via orthology, IEA based on CYP24A1 (Hsa)
- Gpxl (Glutathione peroxidase-like): implicated via orthology, IEA based on GPX3 (Hsa)
- Ku80 (Ku80): implicated via orthology, IEA based on XRCC5 (Hsa)
- Mi-2 (Mi-2): implicated via orthology, IEA based on CHD4 (Hsa)
- mre11 (meiotic recombination 11): implicated via orthology, IEA based on MRE11 (Hsa)
- nbs (nbs): implicated via orthology, IEA based on NBN (Hsa)
- p38a (p38a MAP kinase): implicated via orthology, IEA based on MAPK14 (Hsa)
- p38b (p38b MAP kinase): implicated via orthology, IEA based on MAPK14 (Hsa)

Further genes annotated to more specific terms (5):
eEF2 JhI-21 mnd Stat92E Utx

Disease: rectum cancer
A colorectal cancer that is located in the rectum.
Identifier: DOID:1993
Synonyms: cancer of rectum; carcinoma of rectum; carcinoma of the rectum; malignant neoplasm of rectum; malignant rectal tumor; malignant rectum tumor
Parent terms: is a colorectal cancer
Child terms with annotated genes: Rectum Carcinoma (5)
